# floral organ development

Organism: Arabidopsis thaliana
Source: Gene Ontology annotations
Aspect: biological process
Evidence codes: IBA biological aspect of ancestor; IEA electronic annotation; IEP expression pattern; IGI genetic interaction; IMP mutant phenotype

The process whose specific outcome is the progression of the floral organ over time, from its formation to the mature structure.

Genes annotated directly (14):
- BAM3 (Leucine-rich receptor-like protein kinase family protein): acts upstream of or within, IGI with BAM2, BAM3, BAM1 PMID:16367950
- MEE5 (Ribosomal protein S5/Elongation factor G/III/V family protein): involved in, IMP PMID:19168457
- PFS2 (Homeodomain-like superfamily protein): acts upstream of or within, IMP PMID:15659481
- BAM1: acts upstream of or within, IGI with BAM2, BAM3, BAM1 PMID:16367950 | involved in, IEA
- AT5G52150 (RING/U-box superfamily protein): involved in, IBA
- XIP1 (Leucine-rich repeat transmembrane protein kinase family protein): acts upstream of or within, IMP PMID:32317363
- CYP78A5 (cytochrome P450, family 78, subfamily A, polypeptide 5): acts upstream of or within, IMP PMID:20188559
- SUB (Leucine-rich repeat protein kinase family protein): acts upstream of or within, IMP PMID:15951420; IEP PMID:20298225 | involved in, IBA
- PLC2 (phospholipase C 2): acts upstream of or within, IMP PMID:26340337
- ZFP8 (zinc finger protein 8): acts upstream of or within, IMP PMID:41574435
- AT5G52155 (E3 ubiquitin ligase BIG BROTHER-like protein): involved in, IBA
- BB (RING/U-box superfamily protein): acts upstream of or within, IMP PMID:16461280 | involved in, IBA
- BAM2: acts upstream of or within, IGI with BAM2, BAM3, BAM1 PMID:16367950 | involved in, IEA
- AGL6 (AGAMOUS-like 6): acts upstream of or within, IMP PMID:20230491 | involved in, IEA

Genes annotated directly: involved in, IEA (5):
JAG AGL13 NUB AP3 TT16

Shown not to apply (1):
- SPO11-2 (sporulation 11-2): involved in, IMP PMID:17018031

Further genes annotated to more specific terms (241):
OVA9, AT1G06170, SPL8, NAC6, LFR, AGD5, MPK3, AT5G50540, AT4G16850, DAD1, SHP2, CDKC2, SLK2, BOB1, AS2, AT2G02970, BZR1, AT5G45780, AGO9, PTL, SAG12, CLL1, MS1, TWD1, CSI1,
LRP1, KNAT2, SWEET13, FHA2, IDL5, AMS, CLL2, AT3G14380, SLK1, GRP19, ATXR6, HLL, MYB65, bZIP1, APC4, IDD16, OVA4, SEU, GIK, OVA6, ROP2, HAE, WUS, ARP7, SPK1,
CEP1, SWEET14, STM, FOLK, RUS4, AT4G18570, NGA4, AT2G16800, SPL2, AT1G44970, ATHB-15, MKK5, PDF2, SPL13A, BOP1, NIK3, SPL13B, MYB21, ABCB19, LOX4, MYB57, HUA2, SERK1, DL1, SARK,
AP2, ROXY1, AT5G10310, NS1, KAN, TSO1, BOP2, SGR5, SAF1, BEL1, PHB, STK, QRT2, EMB2757, FOP1, SAP130b, STY1, cwINV4, CBSX4, NAM, ERL1, SHP1, EFS, COI1, ERL2,
AT4G30880, HEN2, HEC3, TDF1, RBE, MYB80, AN, MYB33, HDG4, AG, NGA3, HEC2, ASL1, CHAL, ATX1, NAC2, HEN4, MYB56, IDL1, TGA9, AGL15, GAPCP-1, LOX3, ABCB13, IDL4,
MYB24, RMF, ABCB1, AT4G16270, WRKY70, SEP1, TPD1, IDL2, CYP94B3, HDG2, DTX35, STY2, MPK6, INO, NAC074, EMS1, GRP17, LSH3, AT4G37180, SPT, ARPN, AT2G22370, AT3G56350, OVA5, AFO,
AT5G05300, OVA1, SPL15, SUP, BPEp, AT4G01810, PAPS1, AT3G53040, OVA2, PGAZAT, MGP3, GOA, SPL, TGA10, AT3G10910, ARF10, GRP2, NGA1, SEP4, RPK2, SAUR63, SDG2, CWINV2, ERS, SEP3,
CRC, ARF2, AT2G23950, KAN2, NSN1, PHV, AT2G41670, ADPG1, AT2G27460, SHI, AT1G29430, ATH1, CYP71, BFN1, EMB2771, XTH28, SPL9, FMO GS-OX5, AGL42, AT1G64405, IAA19, GAMMA CA2, SAP130a, AT5G05280, IDL3,
MKK4, BRI1, AT2G31215, SRS, HEN1, DA1, HB-7, OPR3, HEC1, SCI1, CSN5A, ATS, AT4G19180, AT4G35080, TCP15, AT2G44010, HDG1, RPN10, HDG12, CYP90D1, AT2G31210, MIF2, AT2G31220, PI, SEP2,
RAC3, CPD, CTF7, DYT1, AT1G34640, AT1G15330, DOF4.7, IDA, sks16, IDD14, NUA, UCN, PM-ANT, SRS5, SIZ1, PUB4

Identifier: GO:0048437
Parent terms: is a developmental process involved in reproduction; is a plant organ development; part of flower development
Child terms with annotated genes: floral organ abscission (27); carpel development (85); petal development (20); sepal development (5); stamen development (105); floral organ morphogenesis (48); maintenance of floral organ identity (9); floral organ senescence (6)
